Disease: Spinocerebellar Ataxia 51
Species: Homo sapiens
Database: Rat Genome Database disease ontology annotations
Description: An autosomal dominant neurologic disorder characterized by progressive gait abnormalities, ataxia, and dysarthria. Caused by heterozygous trinucleotide (CAG)n repeat expansion in the THAP11 gene on chromosome 16q22.
Identifier: DOID:9009177
Synonyms: SCA51
Parent terms: is a autosomal dominant cerebellar ataxia
Evidence codes: IAGP association of genotype and phenotype

Genes annotated directly (1):
- THAP11 (THAP domain containing 11): IAGP from OMIM
